# PD224642

Organism: Homo sapiens
Source: Probes & Drugs

Targets (4):
- CTSB (cathepsin B): covalent
- CTSK (cathepsin K): covalent
- CTSL (cathepsin L): covalent
- CTSS (cathepsin S): covalent
